# Skin Diseases, Viral

Organism: Homo sapiens
Source: DisGeNET, all sources
Class: Disease or Syndrome

Score below 0.1, mostly text-mined (6):
- TNFRSF8 (TNF receptor superfamily member 8)
- CD69 (CD69 molecule)
- IFNG (interferon gamma)
- IFNGR1 (interferon gamma receptor 1)
- SELL (selectin L)
- ATOD1 (Dermatitis, atopic)

UMLS: C0162628
